Organism: Homo sapiens
Source: ChEA3 tissue library, breast
Content: genes co-expressed with the factor in samples of this tissue

Co-expressed genes (300):
NHP2, TIMM9, TMEM183A, POLR2J, COX7C, RPL21, NDUFAB1, NDUFB10, SNRPE, CENPH, SUMO1, PSMD7, PDCD2, THOC7, HDDC2, RPS15A, RPL32, EEF1B2, LYSET, TIMCC, TAF11, RPS7, ESD, DCLRE1B, COA4,
MRPL11, BUD31, PSMA4, DCTPP1, CIAO2A, JAGN1, COX7A2L, SMIM20, SNRNP25, MRPL9, UQCRB, PDAP1, LSM3, EEF2KMT, RPL24, POP7, FIS1, MRPL57, RPS29, RPL30, ARPC1A, ATP5ME, RABIF, GON7, RPS25,
LYSMD2, NME2, PGP, CDK4, SNRPG, PRELID1, RTRAF, MTIF3, RP9, RPS23, KARS1, HIGD2A, RPL12, RPS12, CHCHD4, ATP5MK, CENPN, RNF181, POLE4, PTPMT1, POLR1D, DPY30, GNPNAT1, COX5B, TMEM18,
COPS9, RPS27, RPL41, SKA3, POLR2I, ACP1, DBF4, FKBP3, BRK1, COX5A, COX6B1, CEP15, PCBD1, EBAG9, MRPS9, NUFIP1, SFXN4, IMP4, MOCS2, RPL36AL, HMGB1, ENSA, JTB, ZCRB1, RPS17,
RPIA, RPL14, BCAS2, RPL35, HMGN2, SF3B6, VTI1B, LAGE3, ZNF511, PRMT6, PFDN4, RPL31, ATP5MF, MRPL51, RPL38, CDKN3, RPS19, MRPL53, SNRPD2, IL17D, RBM8A, BOLA1, MRPS34, RPL39, CCDC59,
CCNQ, SAYSD1, HMGN1, CENPS, HNRNPAB, NRAS, ATP5PB, TATDN1, ATP5F1E, COX6A1, SKA2, RPL35A, POLE3, FAM120AOS, ALKBH2, LSM2, NDUFB3, RWDD1, RFC2, CMC1, CHCHD3, ANAPC13, NDUFA1, PSMG2, S100A13,
SUMO3, NBDY, NME1, TBCA, HSBP1, STRA13, RAD51C, RPS2, FAU, RPP40, BNIP1, PSMB1, RPL37, NEDD8, RPL6, NR2C2AP, RP11-423H2.1, MRPS7, ATP5MJ, UXT, RPE, RNF7, ZBTB2, RANBP1, FIBP,
C1orf53, SRSF7, CFDP1, TSEN15, COX4I1, CDC26, RPS20, RPL22L1, MAIP1, MEA1, CHCHD1, NIF3L1, UBE2D2, RMND5B, PTRHD1, AP4B1, RBIS, UBE2T, MFF, CACYBP, RPA3, CYB5B, LAMTOR4, ATP6V1E2, RPL34,
UQCR10, MTLN, MRPL35, UQCRQ, POLR2K, UQCC2, DNAJC2, OR7E38P, POMP, SNRPD3, KGD4, RPL37A, SUMO2, RMI2, RPS8, HSPE1, RPP25, TOMM6, RPS13, BID, PSMC2, TMA7, GTF2F2, ATRAID, DNPEP,
BOD1, RPL27, MRPS16, NDUFAF2, UBE2L3, RBM17, MTIF2, HENMT1, PPP2R2C, SLC25A15, TOMM7, GABPB1, SLC25A38, VPS72, PRIM1, SEC61B, NDUFC1, CCDC43, MCTS1, RUMY4, MRPS21, BTF3, SUPT4H1, METTL1, PIGC,
RPS18, TXNL4A, SNAPIN, PPA2, RFC3, SMIM15, RPS10, COX14, SEPHS1, PMPCB, SNW1, ASNSD1, NDUFV2, CPSF3, PSPC1, LRRC75A, UQCC4, HPRT1, STK16, NDUFA13, NOP10, RBMX2, RSL24D1, STARD7, PDCL3,
USP39, MRPS35, MRPL50, DUT, ARPC3, AMZ2, SURF2, ERH, RITA1, METTL18, E2F6, MYBL2, SLIRP, RP11-673C5.1, MCM7, PSMG3, MRPS31, PSMD4, AAGAB, MCM6, UQCRH, MRPL58, C11orf98, VBP1, MKKS

Transcription factor: GTF3A (general transcription factor IIIA)
